lipase activity
Drosophila melanogaster, Gene Ontology annotations

Catalysis of the hydrolysis of a lipid.

Identifier: GO:0016298
Parent terms: is a hydrolase activity, acting on ester bonds
Child terms with annotated genes: sterol ester esterase activity (2); triacylglycerol lipase activity (57); monoacylglycerol lipase activity (9); diacylglycerol lipase activity (1); phospholipase activity (31)
Aspect: molecular function
Evidence codes: IBA biological aspect of ancestor; IDA direct assay; IEA electronic annotation; IKR key residues; IMP mutant phenotype; ISA sequence alignment; ISS sequence or structural similarity

Genes annotated directly (5):
- CG11029 (uncharacterized protein): enables, IEA
- CG8093 (uncharacterized protein): enables, IDA PMID:38782979; IBA
- Hsl (Hormone-sensitive lipase): enables, IEA
- Hydr1 (alpha/beta hydrolase 1): enables, ISA PMID:12612838
- Hydr2 (alpha/beta hydrolase2): enables, IMP PMID:12612838

Genes annotated directly: enables, IBA (23):
CG11598, CG11406, CG31872, Lip4, CG18301, Lip2, CG18530, CG11608, CG31089, CG31091, CG6753, Lip1, CG7329, CG11600, CG2772, CG3635, CG32333, mag, CG18284, CG18302, CG31871, Lip3, CG17097

Genes annotated directly: enables, IEA; ISS; IBA (20):
CG17192, CG6472, CG5966, CG5665, CG17191, CG4582, CG6277, CG5162, CG10357, CG13282, CG6295, CG6296, CG6847, CG7367, CG34447, CG6271, CG6283, CG1986, CG4267, CG6675

Genes annotated directly: enables, IEA; IBA (8):
- CG17292 (uncharacterized protein)
- CG18258 (uncharacterized protein)
- CG6431 (uncharacterized protein)
- sxe2 (sex-specific enzyme 2)
- CG10163 (uncharacterized protein)
- CG13562 (uncharacterized protein)
- CG34448 (uncharacterized protein)
- CG18641 (uncharacterized protein)

Shown not to apply (6):
- CG10116 (uncharacterized protein): enables, IKR PMID:19540341
- CG14034 (uncharacterized protein): enables, IKR PMID:19540341
- sturkopf (sturkopf): enables, IDA PMID:23525007
- Yp1 (Yolk protein 1): enables, IKR PMID:19540341
- Yp2 (Yolk protein 2): enables, IKR PMID:19540341
- Yp3 (Yolk protein 3): enables, IKR PMID:19540341

Further genes annotated to more specific terms (36):
- CG8839 (uncharacterized protein)
- CG3376 (uncharacterized protein)
- lama (lamina ancestor)
- CG7365 (uncharacterized protein)
- CG42237 (uncharacterized protein)
- CG6962 (uncharacterized protein)
- CG3009 (uncharacterized protein)
- CG30503 (uncharacterized protein)
- CG7910 (uncharacterized protein)
- PAPLA1 (Phosphatidic Acid Phospholipase A1)
- CG7900 (uncharacterized protein)
- CG14507 (uncharacterized protein)
- Pld (Phospholipase D)
- CG5412 (uncharacterized protein)
- CG15534 (uncharacterized protein)
- sws (swiss cheese)
- CG15533 (uncharacterized protein)
- nSMase (neutral sphingomyelinase)
- CG5112 (uncharacterized protein)
- inaE (inactivation no afterpotential E)
- CG15111 (uncharacterized protein)
- CG1309 (uncharacterized protein)
- norpA (no receptor potential A)
- GIIIspla2 (Phospholipase A2 group III)
- Plc21C (Phospholipase C at 21C)
- Apt1 (Acyl-protein thioesterase 1)
- CG5191 (uncharacterized protein)
- puml (pummelig)
- zuc (zucchini)
- GXIVsPLA2 (GXIVsPLA2)
- bmm (brummer)
- CG32112 (uncharacterized protein)
- iPLA2-VIA (calcium-independent phospholipase A2 VIA)
- sPLA2 (secretory Phospholipase A2)
- dob (doppelganger von brummer)
- sl (small wing)
